# hepatitis

Organism: Xenopus laevis
Source: Alliance of Genome Resources disease annotations
Evidence codes: IEA electronic annotation

A liver disease that is characterized as an inflammation of the liver.

Associated genes (21):
- abo.2.L (ABO, alpha 1-3-N-acetylgalactosaminyltransferase and alpha 1-3-galactosyltransferase gene 2 L homeolog): implicated via orthology, IEA based on ABO (Hsa)
- abo.3.L (ABO, alpha 1-3-N-acetylgalactosaminyltransferase and alpha 1-3-galactosyltransferase gene 3 L homeolog): implicated via orthology, IEA based on ABO (Hsa)
- abo.4.L (ABO, alpha 1-3-N-acetylgalactosaminyltransferase and alpha 1-3-galactosyltransferase gene 4 L homeolog): implicated via orthology, IEA based on ABO (Hsa)
- abop.L: implicated via orthology, IEA based on ABO (Hsa)
- f5.L (coagulation factor V (proaccelerin, labile factor) L homeolog): marker via orthology, IEA based on F5 (Hsa)
- faslg.L (Fas ligand L homeolog): marker via orthology, IEA based on FASLG (Hsa)
- faslg.S (Fas ligand S homeolog): marker via orthology, IEA based on FASLG (Hsa)
- golm1.L (golgi membrane protein 1 L homeolog): marker via orthology, IEA based on GOLM1 (Hsa)
- golm1.S (golgi membrane protein 1 S homeolog): marker via orthology, IEA based on GOLM1 (Hsa)
- krt18.3.L (keratin 18, gene 3 L homeolog): implicated via orthology, IEA based on KRT18 (Hsa)
- krt18.3.S (keratin 18, gene 3 S homeolog): implicated via orthology, IEA based on KRT18 (Hsa)
- krt18.L (keratin 18, type I, gene 1 L homeolog): implicated via orthology, IEA based on KRT18 (Hsa)
- krt18.S (keratin 18, type I, gene 1 S homeolog): implicated via orthology, IEA based on KRT18 (Hsa)
- met.L (MET proto-oncogene, receptor tyrosine kinase L homeolog): marker via orthology, IEA based on MET (Hsa)
- met.S (MET proto-oncogene, receptor tyrosine kinase S homeolog): marker via orthology, IEA based on MET (Hsa)
- pdcd1.L (programmed cell death 1 L homeolog): marker via orthology, IEA based on PDCD1 (Hsa)
- pdcd1.S (programmed cell death 1 S homeolog): marker via orthology, IEA based on PDCD1 (Hsa)
- pdcd10.L (programmed cell death 10 L homeolog): marker via orthology, IEA based on PDCD10 (Hsa)
- pdcd10.S (programmed cell death 10 S homeolog): marker via orthology, IEA based on PDCD10 (Hsa)
- plat.L (plasminogen activator, tissue L homeolog): marker via orthology, IEA based on PLAT (Hsa)
- vwf.L (von Willebrand factor L homeolog): marker via orthology, IEA based on VWF (Hsa)

Further genes annotated to more specific terms (196):
abca1.L, abca1.S, abcb11.2.S, abcc2.L, ace.L, adar.S, adipoq.L, adipoq.S, agt.L, agt.S, ahr.L, ahr.S, aicda.L, aicda.S, akt1.L, akt1.S, alb.L, alb.S, apoa1.L, apoa1.S, apoe.L, apoe.S, aurka.L, aurka.S, ca1.L,
ca2.L, ca2.S, ccl5.L, ccl5.S, ccnd1.L, ccnd1.S, ccnd2.L, ccnd2.S, cemip2.L, cemip2.S, cldn1.L, cldn1.S, clec4m.L, col1a1.L, col1a1.S, crp.2.L, crp.2.S, crp.4.L, crp.L, ctla4.L, ctla4.S, ctnnb1.L, ctnnb1.S, cxcl10.L, cxcl10.S,
cxcl8a.L, cxcl8a.S, cyp27b1.L, cyp27b1.S, cyp2d6.S, cyp2k4.4.L, ddr1.L, ddr1.S, dock8.L, eftud2.L, eftud2.S, eif2ak2.L, eif2ak3.L, eif2ak3.S, f2.L, f2.S, fas.S, foxp3.L, foxp3.S, ggt1.L, ggt1.S, gpc3.L, gpc3.S, gpt.L, gpt.S,
gpt2.L, gpt2.S, grap2.L, grap2.S, gstm1.S, gstt1.L, hras.L, ido2.L, ifnar1.L, ifnar1.S, ifnar2.L, ifnar2.S, ifng.L, ifng.S, igf2.L, igf2.S, il10.L, il10.S, il10rb.L, il10rb.S, il18.L, il18.S, il1b.L, il1b.S, il6.L,
il6.S, irf5.L, irf5.S, irf9.L, irf9.S, itih4.S, itpa.L, itpa.S, jak1.L, jak1.S, keap1.L, keap1.S, krt8.2.L, krt8.2.S, krt8.L, krt8.S, ldlr.L, ldlr.S, lep.L, lep.S, lepr.L, lepr.S, lgals3.L, lgals3.S, map4k4.L,
map4k4.S, mbl2.L, mthfr.L, mthfr.S, mx1.L, myc.L, myc.S, myd88.L, myd88.S, ncr3.L, nfkb1.L, nfkb1.S, nfkbia.L, nfkbia.S, nqo1.L, pdia3.L, pdia3.S, ppara.L, ppara.S, prdm1.L, prdm1.S, prex2.L, prex2.S, prf1.L, ptx3.L,
ptx3.S, samhd1.L, samhd1.S, sell.L, sell.S, slc11a1.L, slc6a4.L, slc6a4.S, slc6a4l.L, slc6a4l.S, smad10.L, smad10.S, smad4.L, smad4.S, stat1.L, stat1.S, stat2.L, stat2.S, stat3.L, stat4.L, sting1.S, tert.L, tgfb1.L, tgfb1.S, tlr2.L,
tlr2.S, tlr3.L, tlr9.L, tnf.L, tnf.S, tnfrsf1a.L, tnfrsf1a.S, tnfsf13b.L, ugt1a6.S, usp18.L, usp18.S, vdr.L, vdr.S, vegfa.L, vegfa.S, xrcc1.L, xrcc1.S, zc3h12a.L, zc3h12a.S, zfhx3.L, zfhx3.S

Identifier: DOID:2237
Parent terms: is a liver disease
Child terms with annotated genes: alcoholic hepatitis (18); viral hepatitis (185); Chronic Hepatitis (23)
